Organism: Homo sapiens
Source: Harmonizome dataset CTD Gene-Chemical Interactions
Set type: chemical
Association: gene-chemical associations by manual literature curation
Measurement: association by literature curation

Genes (36):
- BBC3 (BCL2 binding component 3)
- UGT1A4 (UDP glucuronosyltransferase family 1 member A4)
- MYL6 (myosin light chain 6)
- GSTA1 (glutathione S-transferase alpha 1)
- GSTP1 (glutathione S-transferase pi 1)
- NR1I2 (nuclear receptor subfamily 1 group I member 2)
- H2AC11 (H2A clustered histone 11)
- UGT1A8 (UDP glucuronosyltransferase family 1 member A8)
- KRAS (KRas proto-oncogene, GTPase)
- UGT2B7 (UDP glucuronosyltransferase family 2 member B7)
- GSTM1 (glutathione S-transferase mu 1)
- UGT1A9 (UDP glucuronosyltransferase family 1 member A9)
- UGT1A7 (UDP glucuronosyltransferase family 1 member A7)
- ENO1 (enolase 1)
- PPM1D (protein phosphatase, Mg2+/Mn2+ dependent 1D)
- MAPK1 (mitogen-activated protein kinase 1)
- HSPA1A (heat shock protein family A (Hsp70) member 1A)
- HNRNPA2B1 (heterogeneous nuclear ribonucleoprotein A2/B1)
- CYP1A2 (cytochrome P450 family 1 subfamily A member 2)
- UGT1A1 (UDP glucuronosyltransferase family 1 member A1)
- LGALS3 (galectin 3)
- MAPK3 (mitogen-activated protein kinase 3)
- CYP1A1 (cytochrome P450 family 1 subfamily A member 1)
- ACTB (actin beta)
- CASP3 (caspase 3)
- TP53 (tumor protein p53)
- NME1 (NME/NM23 nucleoside diphosphate kinase 1)
- UGT1A10 (UDP glucuronosyltransferase family 1 member A10)
- GSTA3 (glutathione S-transferase alpha 3)
- TUBA1C (tubulin alpha 1c)
- AHR (aryl hydrocarbon receptor)
- ATP5F1A (ATP synthase F1 subunit alpha)
- CFL1 (cofilin 1)
- DHFR (dihydrofolate reductase)
- CYP1B1 (cytochrome P450 family 1 subfamily B member 1)
- MAPK14 (mitogen-activated protein kinase 14)

Set: dibenzo(a,l)pyrene
An ortho- and peri-fused polycyclic arene that has formula C24H14. (Chemical Entities of Biological Interest Ontology, CHEBI_35861)
Link: http://ctdbase.org/detail.go?type=chem&acc=C041517
